Organism: Homo sapiens
Source: miEAA, GO Annotations indirect mature (part 1 of 2)

microRNAs (1854):
hsa-let-7a-2-3p, hsa-let-7a-3p, hsa-let-7a-5p, hsa-let-7b-3p, hsa-let-7b-5p, hsa-let-7c-3p, hsa-let-7c-5p, hsa-let-7d-5p, hsa-let-7e-5p, hsa-let-7f-1-3p, hsa-let-7f-2-3p, hsa-let-7f-5p, hsa-let-7g-3p, hsa-let-7g-5p, hsa-let-7i-5p, hsa-miR-1-3p, hsa-miR-100-5p, hsa-miR-101-3p, hsa-miR-101-5p, hsa-miR-103a-3p, hsa-miR-106a-3p, hsa-miR-106a-5p, hsa-miR-106b-3p, hsa-miR-106b-5p, hsa-miR-107,
hsa-miR-10a-3p, hsa-miR-10a-5p, hsa-miR-10b-3p, hsa-miR-10b-5p, hsa-miR-1178-5p, hsa-miR-1179, hsa-miR-1182, hsa-miR-1183, hsa-miR-1184, hsa-miR-1185-1-3p, hsa-miR-1185-2-3p, hsa-miR-1193, hsa-miR-1197, hsa-miR-1199-3p, hsa-miR-1200, hsa-miR-1202, hsa-miR-1205, hsa-miR-1206, hsa-miR-1207-5p, hsa-miR-1208, hsa-miR-122-3p, hsa-miR-122-5p, hsa-miR-1224-3p, hsa-miR-1226-3p, hsa-miR-1226-5p,
hsa-miR-1227-3p, hsa-miR-1228-5p, hsa-miR-1229-3p, hsa-miR-1229-5p, hsa-miR-122b-3p, hsa-miR-1231, hsa-miR-1233-3p, hsa-miR-1233-5p, hsa-miR-1234-3p, hsa-miR-1236-3p, hsa-miR-1236-5p, hsa-miR-1237-3p, hsa-miR-1237-5p, hsa-miR-1238-3p, hsa-miR-1238-5p, hsa-miR-124-3p, hsa-miR-124-5p, hsa-miR-1243, hsa-miR-1244, hsa-miR-1245a, hsa-miR-1245b-3p, hsa-miR-1247-3p, hsa-miR-1248, hsa-miR-1249-5p, hsa-miR-1250-3p,
hsa-miR-1251-5p, hsa-miR-1252-3p, hsa-miR-1252-5p, hsa-miR-1253, hsa-miR-1255a, hsa-miR-1255b-5p, hsa-miR-1256, hsa-miR-1257, hsa-miR-1258, hsa-miR-125a-3p, hsa-miR-125a-5p, hsa-miR-125b-2-3p, hsa-miR-125b-5p, hsa-miR-126-3p, hsa-miR-1260a, hsa-miR-1260b, hsa-miR-1261, hsa-miR-1262, hsa-miR-1264, hsa-miR-1265, hsa-miR-1266-3p, hsa-miR-1266-5p, hsa-miR-1267, hsa-miR-127-3p, hsa-miR-1270,
hsa-miR-1271-3p, hsa-miR-1271-5p, hsa-miR-1272, hsa-miR-1273h-3p, hsa-miR-1273h-5p, hsa-miR-1276, hsa-miR-1277-5p, hsa-miR-1278, hsa-miR-128-3p, hsa-miR-1281, hsa-miR-1283, hsa-miR-1284, hsa-miR-1285-3p, hsa-miR-1285-5p, hsa-miR-1286, hsa-miR-1287-5p, hsa-miR-1288-3p, hsa-miR-129-1-3p, hsa-miR-129-2-3p, hsa-miR-129-5p, hsa-miR-1291, hsa-miR-1292-5p, hsa-miR-1293, hsa-miR-1294, hsa-miR-1295b-5p,
hsa-miR-1296-3p, hsa-miR-1296-5p, hsa-miR-1297, hsa-miR-1299, hsa-miR-1301-3p, hsa-miR-1303, hsa-miR-1304-3p, hsa-miR-1304-5p, hsa-miR-1305, hsa-miR-1307-3p, hsa-miR-130a-3p, hsa-miR-130b-3p, hsa-miR-130b-5p, hsa-miR-132-3p, hsa-miR-1321, hsa-miR-1323, hsa-miR-1324, hsa-miR-133a-3p, hsa-miR-133b, hsa-miR-134-5p, hsa-miR-1343-3p, hsa-miR-1343-5p, hsa-miR-135a-3p, hsa-miR-135b-3p, hsa-miR-136-5p,
hsa-miR-137-3p, hsa-miR-138-1-3p, hsa-miR-138-2-3p, hsa-miR-138-5p, hsa-miR-139-5p, hsa-miR-140-3p, hsa-miR-141-3p, hsa-miR-141-5p, hsa-miR-142-3p, hsa-miR-142-5p, hsa-miR-143-3p, hsa-miR-143-5p, hsa-miR-144-3p, hsa-miR-145-3p, hsa-miR-145-5p, hsa-miR-1468-3p, hsa-miR-1468-5p, hsa-miR-146a-5p, hsa-miR-146b-3p, hsa-miR-1470, hsa-miR-147a, hsa-miR-148a-3p, hsa-miR-148a-5p, hsa-miR-148b-3p, hsa-miR-148b-5p,
hsa-miR-149-3p, hsa-miR-149-5p, hsa-miR-150-5p, hsa-miR-151a-5p, hsa-miR-152-3p, hsa-miR-153-3p, hsa-miR-153-5p, hsa-miR-1538, hsa-miR-154-5p, hsa-miR-155-3p, hsa-miR-155-5p, hsa-miR-1587, hsa-miR-15a-3p, hsa-miR-15a-5p, hsa-miR-15b-3p, hsa-miR-15b-5p, hsa-miR-16-1-3p, hsa-miR-16-2-3p, hsa-miR-16-5p, hsa-miR-17-3p, hsa-miR-17-5p, hsa-miR-181a-2-3p, hsa-miR-181a-5p, hsa-miR-181b-2-3p, hsa-miR-181b-3p,
hsa-miR-181b-5p, hsa-miR-181c-3p, hsa-miR-181c-5p, hsa-miR-181d-5p, hsa-miR-182-5p, hsa-miR-1825, hsa-miR-1827, hsa-miR-183-3p, hsa-miR-183-5p, hsa-miR-184, hsa-miR-185-5p, hsa-miR-186-3p, hsa-miR-186-5p, hsa-miR-187-5p, hsa-miR-188-3p, hsa-miR-188-5p, hsa-miR-18a-3p, hsa-miR-18a-5p, hsa-miR-18b-5p, hsa-miR-1908-5p, hsa-miR-190a-3p, hsa-miR-191-3p, hsa-miR-191-5p, hsa-miR-1910-3p, hsa-miR-1911-3p,
hsa-miR-1912-3p, hsa-miR-1913, hsa-miR-1914-3p, hsa-miR-1914-5p, hsa-miR-1915-3p, hsa-miR-1915-5p, hsa-miR-192-3p, hsa-miR-192-5p, hsa-miR-193a-3p, hsa-miR-193b-3p, hsa-miR-193b-5p, hsa-miR-194-3p, hsa-miR-194-5p, hsa-miR-195-3p, hsa-miR-195-5p, hsa-miR-196a-3p, hsa-miR-196a-5p, hsa-miR-196b-5p, hsa-miR-197-3p, hsa-miR-197-5p, hsa-miR-1972, hsa-miR-1976, hsa-miR-198, hsa-miR-199a-3p, hsa-miR-199a-5p,
hsa-miR-199b-5p, hsa-miR-19a-3p, hsa-miR-19a-5p, hsa-miR-19b-1-5p, hsa-miR-19b-2-5p, hsa-miR-19b-3p, hsa-miR-200a-3p, hsa-miR-200a-5p, hsa-miR-200b-3p, hsa-miR-200b-5p, hsa-miR-200c-3p, hsa-miR-200c-5p, hsa-miR-202-3p, hsa-miR-202-5p, hsa-miR-203a-3p, hsa-miR-203a-5p, hsa-miR-203b-3p, hsa-miR-204-3p, hsa-miR-204-5p, hsa-miR-205-3p, hsa-miR-205-5p, hsa-miR-2052, hsa-miR-2053, hsa-miR-206, hsa-miR-208a-3p,
hsa-miR-208a-5p, hsa-miR-208b-3p, hsa-miR-208b-5p, hsa-miR-20a-5p, hsa-miR-20b-3p, hsa-miR-20b-5p, hsa-miR-21-3p, hsa-miR-21-5p, hsa-miR-210-3p, hsa-miR-210-5p, hsa-miR-211-5p, hsa-miR-2110, hsa-miR-2113, hsa-miR-2114-5p, hsa-miR-2115-5p, hsa-miR-2116-3p, hsa-miR-2116-5p, hsa-miR-2117, hsa-miR-212-3p, hsa-miR-212-5p, hsa-miR-214-3p, hsa-miR-214-5p, hsa-miR-215-3p, hsa-miR-215-5p, hsa-miR-216a-3p,
hsa-miR-216a-5p, hsa-miR-216b-3p, hsa-miR-216b-5p, hsa-miR-217-5p, hsa-miR-218-5p, hsa-miR-219a-1-3p, hsa-miR-219a-5p, hsa-miR-219b-3p, hsa-miR-22-3p, hsa-miR-22-5p, hsa-miR-221-3p, hsa-miR-221-5p, hsa-miR-222-3p, hsa-miR-222-5p, hsa-miR-223-5p, hsa-miR-224-5p, hsa-miR-2276-3p, hsa-miR-2276-5p, hsa-miR-2277-5p, hsa-miR-2278, hsa-miR-2355-3p, hsa-miR-2355-5p, hsa-miR-2392, hsa-miR-23a-3p, hsa-miR-23a-5p,
hsa-miR-23b-3p, hsa-miR-23b-5p, hsa-miR-24-3p, hsa-miR-2467-3p, hsa-miR-25-3p, hsa-miR-25-5p, hsa-miR-2681-5p, hsa-miR-2682-3p, hsa-miR-2682-5p, hsa-miR-26a-5p, hsa-miR-26b-5p, hsa-miR-27a-3p, hsa-miR-27a-5p, hsa-miR-27b-3p, hsa-miR-28-3p, hsa-miR-2861, hsa-miR-2909, hsa-miR-296-3p, hsa-miR-297, hsa-miR-298, hsa-miR-299-3p, hsa-miR-299-5p, hsa-miR-29a-3p, hsa-miR-29a-5p, hsa-miR-29b-2-5p,
hsa-miR-29b-3p, hsa-miR-29c-3p, hsa-miR-29c-5p, hsa-miR-300, hsa-miR-301a-3p, hsa-miR-301b-3p, hsa-miR-302a-3p, hsa-miR-302a-5p, hsa-miR-302b-3p, hsa-miR-302b-5p, hsa-miR-302c-3p, hsa-miR-302c-5p, hsa-miR-302d-3p, hsa-miR-302d-5p, hsa-miR-302e, hsa-miR-302f, hsa-miR-3064-3p, hsa-miR-3065-5p, hsa-miR-30a-3p, hsa-miR-30a-5p, hsa-miR-30b-3p, hsa-miR-30b-5p, hsa-miR-30c-1-3p, hsa-miR-30c-2-3p, hsa-miR-30c-5p,
hsa-miR-30d-3p, hsa-miR-30d-5p, hsa-miR-30e-3p, hsa-miR-30e-5p, hsa-miR-31-5p, hsa-miR-3115, hsa-miR-3116, hsa-miR-3117-5p, hsa-miR-3118, hsa-miR-3119, hsa-miR-3120-3p, hsa-miR-3121-3p, hsa-miR-3121-5p, hsa-miR-3122, hsa-miR-3123, hsa-miR-3124-3p, hsa-miR-3125, hsa-miR-3126-3p, hsa-miR-3126-5p, hsa-miR-3127-3p, hsa-miR-3128, hsa-miR-3129-3p, hsa-miR-3130-3p, hsa-miR-3130-5p, hsa-miR-3132,
hsa-miR-3133, hsa-miR-3135a, hsa-miR-3135b, hsa-miR-3137, hsa-miR-3140-3p, hsa-miR-3141, hsa-miR-3143, hsa-miR-3144-3p, hsa-miR-3145-3p, hsa-miR-3146, hsa-miR-3147, hsa-miR-3148, hsa-miR-3149, hsa-miR-3150a-3p, hsa-miR-3150b-3p, hsa-miR-3151-3p, hsa-miR-3151-5p, hsa-miR-3152-3p, hsa-miR-3152-5p, hsa-miR-3153, hsa-miR-3154, hsa-miR-3155a, hsa-miR-3155b, hsa-miR-3156-3p, hsa-miR-3157-5p,
hsa-miR-3158-5p, hsa-miR-3159, hsa-miR-3161, hsa-miR-3162-3p, hsa-miR-3163, hsa-miR-3165, hsa-miR-3166, hsa-miR-3170, hsa-miR-3171, hsa-miR-3173-3p, hsa-miR-3174, hsa-miR-3175, hsa-miR-3176, hsa-miR-3177-3p, hsa-miR-3177-5p, hsa-miR-3178, hsa-miR-3179, hsa-miR-3180, hsa-miR-3180-3p, hsa-miR-3180-5p, hsa-miR-3183, hsa-miR-3184-5p, hsa-miR-3185, hsa-miR-3186-5p, hsa-miR-3187-3p,
hsa-miR-3187-5p, hsa-miR-3188, hsa-miR-3189-3p, hsa-miR-3189-5p, hsa-miR-3190-3p, hsa-miR-3190-5p, hsa-miR-3191-3p, hsa-miR-3191-5p, hsa-miR-3192-3p, hsa-miR-3192-5p, hsa-miR-3194-3p, hsa-miR-3196, hsa-miR-3197, hsa-miR-3199, hsa-miR-32-3p, hsa-miR-32-5p, hsa-miR-3201, hsa-miR-3202, hsa-miR-320a-3p, hsa-miR-320b, hsa-miR-320c, hsa-miR-320d, hsa-miR-320e, hsa-miR-323a-5p, hsa-miR-323b-3p,
hsa-miR-324-3p, hsa-miR-324-5p, hsa-miR-325, hsa-miR-326, hsa-miR-328-3p, hsa-miR-328-5p, hsa-miR-329-3p, hsa-miR-329-5p, hsa-miR-330-3p, hsa-miR-330-5p, hsa-miR-331-3p, hsa-miR-331-5p, hsa-miR-335-3p, hsa-miR-335-5p, hsa-miR-337-3p, hsa-miR-338-3p, hsa-miR-338-5p, hsa-miR-339-5p, hsa-miR-33a-3p, hsa-miR-33a-5p, hsa-miR-33b-3p, hsa-miR-33b-5p, hsa-miR-340-3p, hsa-miR-340-5p, hsa-miR-342-3p,
hsa-miR-342-5p, hsa-miR-346, hsa-miR-34a-3p, hsa-miR-34a-5p, hsa-miR-34b-3p, hsa-miR-34b-5p, hsa-miR-34c-3p, hsa-miR-34c-5p, hsa-miR-3529-3p, hsa-miR-3606-3p, hsa-miR-3609, hsa-miR-361-3p, hsa-miR-361-5p, hsa-miR-3611, hsa-miR-3612, hsa-miR-3613-3p, hsa-miR-3613-5p, hsa-miR-3614-3p, hsa-miR-3614-5p, hsa-miR-3615, hsa-miR-3616-3p, hsa-miR-3617-5p, hsa-miR-3618, hsa-miR-3619-5p, hsa-miR-362-3p,
hsa-miR-3620-5p, hsa-miR-3622a-3p, hsa-miR-3622a-5p, hsa-miR-3622b-3p, hsa-miR-363-3p, hsa-miR-363-5p, hsa-miR-3646, hsa-miR-3648, hsa-miR-3651, hsa-miR-3652, hsa-miR-3658, hsa-miR-3659, hsa-miR-365a-3p, hsa-miR-365a-5p, hsa-miR-365b-5p, hsa-miR-3660, hsa-miR-3662, hsa-miR-3663-3p, hsa-miR-3663-5p, hsa-miR-3664-3p, hsa-miR-3665, hsa-miR-3666, hsa-miR-3667-3p, hsa-miR-3668, hsa-miR-367-3p,
hsa-miR-367-5p, hsa-miR-3671, hsa-miR-3674, hsa-miR-3677-5p, hsa-miR-3678-3p, hsa-miR-3679-3p, hsa-miR-3680-3p, hsa-miR-3681-3p, hsa-miR-3681-5p, hsa-miR-3682-3p, hsa-miR-3685, hsa-miR-3686, hsa-miR-3688-3p, hsa-miR-3688-5p, hsa-miR-3689a-3p, hsa-miR-3689a-5p, hsa-miR-3689b-3p, hsa-miR-3689b-5p, hsa-miR-3689c, hsa-miR-3689d, hsa-miR-3689e, hsa-miR-3689f, hsa-miR-369-3p, hsa-miR-369-5p, hsa-miR-3691-3p,
hsa-miR-3691-5p, hsa-miR-3692-3p, hsa-miR-370-3p, hsa-miR-370-5p, hsa-miR-3714, hsa-miR-371a-5p, hsa-miR-371b-5p, hsa-miR-372-3p, hsa-miR-372-5p, hsa-miR-373-3p, hsa-miR-373-5p, hsa-miR-374a-3p, hsa-miR-374a-5p, hsa-miR-374b-5p, hsa-miR-374c-3p, hsa-miR-375-3p, hsa-miR-376a-2-5p, hsa-miR-376a-3p, hsa-miR-376a-5p, hsa-miR-376b-3p, hsa-miR-376b-5p, hsa-miR-376c-3p, hsa-miR-376c-5p, hsa-miR-377-3p, hsa-miR-377-5p,
hsa-miR-378a-3p, hsa-miR-378a-5p, hsa-miR-378g, hsa-miR-379-3p, hsa-miR-380-5p, hsa-miR-381-3p, hsa-miR-382-3p, hsa-miR-382-5p, hsa-miR-383-3p, hsa-miR-383-5p, hsa-miR-384, hsa-miR-3907, hsa-miR-3908, hsa-miR-3909, hsa-miR-3911, hsa-miR-3912-5p, hsa-miR-3913-5p, hsa-miR-3914, hsa-miR-3915, hsa-miR-3916, hsa-miR-3919, hsa-miR-3920, hsa-miR-3922-3p, hsa-miR-3922-5p, hsa-miR-3923,
hsa-miR-3924, hsa-miR-3925-3p, hsa-miR-3925-5p, hsa-miR-3926, hsa-miR-3927-3p, hsa-miR-3928-3p, hsa-miR-3928-5p, hsa-miR-3929, hsa-miR-3934-3p, hsa-miR-3934-5p, hsa-miR-3935, hsa-miR-3936, hsa-miR-3937, hsa-miR-3938, hsa-miR-3940-5p, hsa-miR-3941, hsa-miR-3942-3p, hsa-miR-3942-5p, hsa-miR-3943, hsa-miR-3944-5p, hsa-miR-3945, hsa-miR-3960, hsa-miR-3972, hsa-miR-3973, hsa-miR-3976,
hsa-miR-3978, hsa-miR-410-3p, hsa-miR-411-5p, hsa-miR-412-3p, hsa-miR-421, hsa-miR-423-3p, hsa-miR-423-5p, hsa-miR-424-3p, hsa-miR-424-5p, hsa-miR-425-3p, hsa-miR-425-5p, hsa-miR-4251, hsa-miR-4252, hsa-miR-4255, hsa-miR-4257, hsa-miR-4258, hsa-miR-4259, hsa-miR-4260, hsa-miR-4261, hsa-miR-4262, hsa-miR-4263, hsa-miR-4264, hsa-miR-4265, hsa-miR-4267, hsa-miR-4268,
hsa-miR-4269, hsa-miR-4270, hsa-miR-4271, hsa-miR-4272, hsa-miR-4273, hsa-miR-4274, hsa-miR-4275, hsa-miR-4277, hsa-miR-4278, hsa-miR-4279, hsa-miR-4281, hsa-miR-4282, hsa-miR-4283, hsa-miR-4284, hsa-miR-4285, hsa-miR-4286, hsa-miR-4287, hsa-miR-4289, hsa-miR-429, hsa-miR-4290, hsa-miR-4291, hsa-miR-4293, hsa-miR-4294, hsa-miR-4295, hsa-miR-4296,
hsa-miR-4300, hsa-miR-4301, hsa-miR-4303, hsa-miR-4306, hsa-miR-4307, hsa-miR-431-5p, hsa-miR-4310, hsa-miR-4311, hsa-miR-4312, hsa-miR-4313, hsa-miR-4314, hsa-miR-4316, hsa-miR-4317, hsa-miR-4318, hsa-miR-432-3p, hsa-miR-432-5p, hsa-miR-4322, hsa-miR-4323, hsa-miR-4324, hsa-miR-4325, hsa-miR-4326, hsa-miR-4327, hsa-miR-4328, hsa-miR-4329, hsa-miR-4330,
hsa-miR-4418, hsa-miR-4420, hsa-miR-4421, hsa-miR-4422, hsa-miR-4423-3p, hsa-miR-4424, hsa-miR-4425, hsa-miR-4426, hsa-miR-4427, hsa-miR-4428, hsa-miR-4429, hsa-miR-4430, hsa-miR-4433a-3p, hsa-miR-4433a-5p, hsa-miR-4433b-3p, hsa-miR-4433b-5p, hsa-miR-4434, hsa-miR-4435, hsa-miR-4436a, hsa-miR-4436b-3p, hsa-miR-4436b-5p, hsa-miR-4437, hsa-miR-4438, hsa-miR-4441, hsa-miR-4442,
hsa-miR-4443, hsa-miR-4445-5p, hsa-miR-4446-5p, hsa-miR-4447, hsa-miR-4448, hsa-miR-4450, hsa-miR-4451, hsa-miR-4452, hsa-miR-4455, hsa-miR-4457, hsa-miR-4458, hsa-miR-4460, hsa-miR-4464, hsa-miR-4465, hsa-miR-4467, hsa-miR-4468, hsa-miR-4469, hsa-miR-4470, hsa-miR-4472, hsa-miR-4474-3p, hsa-miR-4474-5p, hsa-miR-4476, hsa-miR-4477a, hsa-miR-4477b, hsa-miR-4478,
hsa-miR-448, hsa-miR-4481, hsa-miR-4482-5p, hsa-miR-4483, hsa-miR-4484, hsa-miR-4485-5p, hsa-miR-4488, hsa-miR-4491, hsa-miR-4492, hsa-miR-4493, hsa-miR-4496, hsa-miR-4497, hsa-miR-4498, hsa-miR-4499, hsa-miR-449a, hsa-miR-449b-3p, hsa-miR-449b-5p, hsa-miR-449c-5p, hsa-miR-4500, hsa-miR-4501, hsa-miR-4505, hsa-miR-4507, hsa-miR-4509, hsa-miR-450a-1-3p, hsa-miR-450a-2-3p,
hsa-miR-450b-3p, hsa-miR-450b-5p, hsa-miR-4510, hsa-miR-4511, hsa-miR-4513, hsa-miR-4514, hsa-miR-4516, hsa-miR-4517, hsa-miR-4518, hsa-miR-4519, hsa-miR-452-3p, hsa-miR-452-5p, hsa-miR-4524a-3p, hsa-miR-4524a-5p, hsa-miR-4524b-5p, hsa-miR-4526, hsa-miR-4527, hsa-miR-4528, hsa-miR-4529-5p, hsa-miR-4530, hsa-miR-4531, hsa-miR-4533, hsa-miR-4534, hsa-miR-4536-3p, hsa-miR-4537,
hsa-miR-4539, hsa-miR-454-3p, hsa-miR-4540, hsa-miR-455-3p, hsa-miR-455-5p, hsa-miR-4632-5p, hsa-miR-4633-3p, hsa-miR-4635, hsa-miR-4638-5p, hsa-miR-4639-3p, hsa-miR-4639-5p, hsa-miR-4640-3p, hsa-miR-4640-5p, hsa-miR-4641, hsa-miR-4642, hsa-miR-4643, hsa-miR-4644, hsa-miR-4645-5p, hsa-miR-4646-3p, hsa-miR-4646-5p, hsa-miR-4647, hsa-miR-4648, hsa-miR-4649-3p, hsa-miR-4650-5p, hsa-miR-4651,
hsa-miR-4652-3p, hsa-miR-4654, hsa-miR-4656, hsa-miR-4657, hsa-miR-4658, hsa-miR-4659a-3p, hsa-miR-4659b-3p, hsa-miR-466, hsa-miR-4660, hsa-miR-4662a-3p, hsa-miR-4662b, hsa-miR-4663, hsa-miR-4664-5p, hsa-miR-4666a-3p, hsa-miR-4666a-5p, hsa-miR-4666b, hsa-miR-4667-3p, hsa-miR-4668-3p, hsa-miR-4668-5p, hsa-miR-4670-3p, hsa-miR-4671-3p, hsa-miR-4671-5p, hsa-miR-4672, hsa-miR-4673, hsa-miR-4675,
hsa-miR-4676-3p, hsa-miR-4676-5p, hsa-miR-4677-5p, hsa-miR-4678, hsa-miR-4679, hsa-miR-4680-5p, hsa-miR-4681, hsa-miR-4682, hsa-miR-4683, hsa-miR-4684-3p, hsa-miR-4684-5p, hsa-miR-4685-3p, hsa-miR-4687-3p, hsa-miR-4687-5p, hsa-miR-4688, hsa-miR-4689, hsa-miR-4691-3p, hsa-miR-4691-5p, hsa-miR-4692, hsa-miR-4693-5p, hsa-miR-4694-3p, hsa-miR-4694-5p, hsa-miR-4695-3p, hsa-miR-4695-5p, hsa-miR-4696,
hsa-miR-4697-5p, hsa-miR-4698, hsa-miR-4699-3p, hsa-miR-4700-3p, hsa-miR-4701-3p, hsa-miR-4701-5p, hsa-miR-4703-3p, hsa-miR-4703-5p, hsa-miR-4705, hsa-miR-4707-3p, hsa-miR-4708-3p, hsa-miR-4708-5p, hsa-miR-4709-3p, hsa-miR-4710, hsa-miR-4711-3p, hsa-miR-4711-5p, hsa-miR-4712-3p, hsa-miR-4712-5p, hsa-miR-4713-5p, hsa-miR-4714-3p, hsa-miR-4715-3p, hsa-miR-4715-5p, hsa-miR-4716-3p, hsa-miR-4716-5p, hsa-miR-4717-3p,
hsa-miR-4717-5p, hsa-miR-4720-3p, hsa-miR-4720-5p, hsa-miR-4721, hsa-miR-4722-3p, hsa-miR-4722-5p, hsa-miR-4723-3p, hsa-miR-4724-3p, hsa-miR-4724-5p, hsa-miR-4725-3p, hsa-miR-4726-3p, hsa-miR-4726-5p, hsa-miR-4727-3p, hsa-miR-4728-3p, hsa-miR-4728-5p, hsa-miR-4729, hsa-miR-4731-3p, hsa-miR-4731-5p, hsa-miR-4732-5p, hsa-miR-4733-3p, hsa-miR-4733-5p, hsa-miR-4735-3p, hsa-miR-4735-5p, hsa-miR-4736, hsa-miR-4738-3p

microRNA set: transcription corepressor activity (GO:0003714)
